methylenetetrahydrofolate reductase [NAD(P)H] activity
Escherichia coli K-12, Gene Ontology annotations

Catalysis of the reaction: (6S)-5-methyl-5,6,7,8-tetrahydrofolate + NAD(P)+ = (6R)-5,10-methylene-5,6,7,8-tetrahydrofolate + NAD(P)H + H+.

Identifier: GO:0004489
Synonyms: 5,10-methylenetetrahydrofolate reductase (FADH) activity; 5,10-methylenetetrahydrofolate reductase (FADH2) activity
Parent terms: is a oxidoreductase activity, acting on the CH-NH group of donors, NAD or NADP as acceptor
Child terms with annotated genes: methylenetetrahydrofolate reductase (NADH) activity (1)
Aspect: molecular function
Evidence codes: IBA biological aspect of ancestor; IDA direct assay; IEA electronic annotation

Genes annotated directly (1):
- metF (5,10-methylenetetrahydrofolate reductase): enables, IDA PMID:9922232; IEA; IBA
